# enriched in activated dendritic cells/monocytes (M64)

Organism: Homo sapiens
Source: Blood transcription modules (Li and others, 2014)

Genes (17):
- SOD2 (superoxide dismutase 2)
- BASP1 (brain abundant membrane attached signal protein 1)
- CXCL1 (C-X-C motif chemokine ligand 1)
- IL13RA1 (interleukin 13 receptor subunit alpha 1)
- G0S2 (G0/G1 switch 2)
- TNFAIP2 (TNF alpha induced protein 2)
- NINJ1 (ninjurin 1)
- CXCL8 (C-X-C motif chemokine ligand 8)
- NIBAN1 (niban apoptosis regulator 1)
- SLC15A3 (solute carrier family 15 member 3)
- ANPEP (alanyl aminopeptidase, membrane)
- MARCKS (myristoylated alanine rich protein kinase C substrate)
- IL1RN (interleukin 1 receptor antagonist)
- SIRPA (signal regulatory protein alpha)
- SLC31A2 (solute carrier family 31 member 2)
- DRAM1 (DNA damage regulated autophagy modulator 1)
- IL1B (interleukin 1 beta)
